Organism: Mus musculus
Source: Mouse Genome Informatics, Mammalian Phenotype annotations of single-gene genotypes

Genes whose perturbation gives this phenotype (1):
- Gata5 (GATA binding protein 5): Gata5<tm1Eno>/Gata5<tm1Eno> PMID:10866681

Phenotype: perineal fistula
an abnormal anatomical passage that connects the perineum to organs such as the bladder or the rectum
Identifier: MP:0003316
Parent terms: is a abnormal perineum morphology
